Organism: Homo sapiens
Source: Harmonizome dataset DisGeNET Gene-Disease Associations
Set type: disease
Association: gene-disease associations curated from genetic association studies
Measurement: genetic association by data aggregation from genome-wide association and other genetic association studies

Genes (24):
- ADAMTSL2 (ADAMTS like 2)
- BCL2 (BCL2 apoptosis regulator)
- CHST3 (carbohydrate sulfotransferase 3)
- COL11A1 (collagen type XI alpha 1 chain)
- COL2A1 (collagen type II alpha 1 chain)
- COL9A1 (collagen type IX alpha 1 chain)
- COX8A (cytochrome c oxidase subunit 8A)
- DKK1 (dickkopf Wnt signaling pathway inhibitor 1)
- DLL3 (delta like canonical Notch ligand 3)
- FLNA (filamin A)
- FLT1 (fms related receptor tyrosine kinase 1)
- GLB1 (galactosidase beta 1)
- HSPG2 (heparan sulfate proteoglycan 2)
- KDR (kinase insert domain receptor)
- KREMEN1 (kringle containing transmembrane protein 1)
- LRP5 (LDL receptor related protein 5)
- MEOX1 (mesenchyme homeobox 1)
- NR1D1 (nuclear receptor subfamily 1 group D member 1)
- POLR3GL (RNA polymerase III subunit GL)
- SOST (sclerostin)
- THRA (thyroid hormone receptor alpha)
- TRAPPC2 (trafficking protein particle complex subunit 2)
- TRPV4 (transient receptor potential cation channel subfamily V member 4)
- VEGFA (vascular endothelial growth factor A)

Gene list: Van Buchem Disease
Link: https://www.disgenet.org/browser/0/1/0/C1843323
